Organism: Homo sapiens
Source: Harmonizome dataset GDSC Cell Line Gene Expression Profiles
Set type: cell line
Association: gene-cell line associations by differential expression of gene across cell lines
Measurement: gene expression by microarray

High expression (127):
POSTN, SULF1, ADGRA2, LRRC2, MYH9, HAS2, COX7A1, POFUT2, ANO10, SHISAL1, PDLIM2, LMOD1, ADH5, ADAMTS2, TAGLN, MICA, SLC12A8, TTLL1, LIMS2, PEX2, GSK3B, CCDC92, SCG5, FBXL5, PDIA5,
RBPMS, ATP2C1, MTMR2, CDH13, SYNC, KDELR3, PDE1C, ANKRD13C-DT, MTERF3, LRRC32, ITGA5, SNAP29, ACTA2, SLC25A32, NSMAF, LOC257152, GEM, PPP3CC, ACTG2, AVEN, ERCC2, BNIP3L, CCN4, TRIOBP, SLC24A3,
FOXF2, CEMIP, RAB23, TMEM158, CPQ, TMEM43, TRAM2, WRN, POU6F1, ZDHHC7, LPP, COL16A1, ITGA8, FBN1, CCN3, KRT33B, VGLL3, COL6A3, PTX3, MECR, RAB11FIP5, STAC, CALU, CNN1, DYNC1LI1,
NUDT3, SYDE1, RAB2A, IER3IP1, VEGFB, ARMC9, NGF, CAMTA2, PIGK, FKBP10, THY1, PPP1R13L, ARFGAP3, P4HA2, DOCK5, FERMT2, COL3A1, OLFML2B, ASB1, FHIP2B, COL1A1, COL8A1, RSU1, FOXC2, KCMF1,
CPA3, CBLB, PTGIS, SUN2, INHBA, MUM1, KIF1C, SERPINH1, SCAMP1, CCN5, OXTR, ST6GALNAC5, DCN, CRELD1, TIMP3, GAS2L1, CAP2, LARP6, RND3, CACNA2D3, PDHB, RTN4, VPS26C, REXO2, TPM2,
BST1, ARHGEF10

Low expression (252):
PLA2G1B, LNPEP, ACE2, GABARAPL1, ODF2, IRF5, PHC3, HEXIM1, TUBA4B, IL1RAPL2, ADGRF5, ALOXE3, ISYNA1, STX17, LPAR4, PDGFD, ZNF552, HNRNPR, C5AR2, DNM3, ADGRG2, MTMR7, BCL9, FUT3, NLK,
SLC35F2, MSH3, DCT, GOT2, RFPL3, TAS2R10, KLRC4, NDUFA1, KYNU, DCTN5, KDR, BCLAF1, ST6GAL1, OR12D2, OPRPN, PPP1R26, GPR137B, LAMB4, IKZF1, CCDC88C, MORC4, NFYC, RNGTT, IL12RB2, SART3,
RET, PLAC1, PLA2G4A, HNRNPU, CDC23, PPP4R3A, RFWD3, ZNF750, SCAF8, GOLPH3L, ELP6, TTTY1, GJA4, ITPKB, LAS1L, PRRG2, KL, CEL, NDST3, EDDM3A, FCER1A, FRMD4B, CYP27B1, ZNF207, KIAA0485,
CXCR2, SCAND2P, SPTBN2, NEURL1, KCND3, BRAP, PAH, MBNL3, SEMA4D, PAX7, AEN, KRT12, ACOX2, TMT1A, CTSS, HNRNPA1, CD52, ITGAX, NOVA2, NDRG4, SLC16A10, MCF2L, KAT7, HAP1, GHRHR,
ADAP1, ACACB, ANGEL1, ERO1B, LHX2, NASP, SLC4A8, DDX56, USP9Y, MAP7, THUMPD1, NEO1, NCALD, RAB26, ALOX12, SIGLEC1, EBP, GLYR1, HPR, NDUFB11, HCRTR2, HELZ, SFPQ, KIAA1217, COX6A1,
PRDM12, NXT2, MTG1, TIMP4, ERH, POU2F3, PTAFR, FBXL14, CHRNG, PPCDC, HNRNPC, CCR10, SCGB2A2, ZMYND8, SNX10, CHST11, COL4A6, ZNF652, LY6H, COQ4, H2AC16, CDX2, DNAJC7, OR7E24, PYY,
RBM14, GIPC2, LGALS4, OR10J1, CYP3A7, COLEC10, RGS14, HBA2, ELOA2, TAF7, CDKAL1, SH2B1, CYP3A43, ONECUT1, TLR7, A4GNT, F11R, SAA3P, MPZL2, BCAN, GLUL, WDR33, CHD8, MATR3, HNRNPH2,
ADPGK, NRGN, GPM6A, A4GALT, FCHO1, ASPA, TRIM29, ANKRD1, KRR1, COX7B, TPM3, OBSCN, RFC2, TBR1, TNNI1, TNFSF15, DCAF7, H2BC4, PSD4, ACSL5, SMR3A, HNRNPM, BIK, OAS1, DDX23,
PRKCZ, PSMC5, TRPM2, ZBTB43, VENTXP1, FA2H, LOC441204, ZNF749, INSR, NKRF, ZNF518A, AP1G2, APOC4, SP140, POU4F1, CSTF1, PSMA4, KLK11, SLC37A1, SET, OR7A10, APEX2, FGF7, PRB4, RPGRIP1,
PRKCQ, LRBA, EYA3, CLN6, VCP, SCGB1A1, GALNT12, SHOX, PPL, SLC66A3, LUC7L3, COMMD4, STXBP2, CYP4F2, MRPS11, TRHDE, TNMD, CDKL5, CD33, DDX42, KIF22, SNCB, FLJ42627, PKP2, TTI1,
TERF1, FDXR

Gene list: Hs-578-T
